Organism: Sus scrofa
Source: Gene Ontology annotations
Aspect: molecular function
Evidence codes: IEA electronic annotation

Genes annotated directly (1):
- ATP13A3 (ATPase 13A3): enables, IEA

GO term: ABC-type putrescine transporter activity
Catalysis of the reaction: putrescine(out) + ATP + H2O = putrescine(in) + ADP + phosphate + H+.
Identifier: GO:0015594
Parent terms: is a ABC-type polyamine transporter activity; is a putrescine transmembrane transporter activity
